# RFXANK (regulatory factor X associated ankyrin containing protein)

Organism: Homo sapiens
Source: RegNetwork

Targets (21):
CIITA HDAC4 HDAC5 HLA-DMA HLA-DMB HLA-DOA HLA-DOB HLA-DPA1 HLA-DPB1 HLA-DQA1 HLA-DQA2 HLA-DQB1 HLA-DQB2 HLA-DRA HLA-DRB1 HLA-DRB3 HLA-DRB4 HLA-DRB5 RAF1 RFX5 RFXAP
